Organism: Homo sapiens
Source: miEAA, NPInter mature

microRNAs (90):
- hsa-miR-103a-2-5p
- hsa-miR-106a-3p
- hsa-miR-107
- hsa-miR-1179
- hsa-miR-1184
- hsa-miR-1283
- hsa-miR-1284
- hsa-miR-1294
- hsa-miR-130a-3p
- hsa-miR-1323
- hsa-miR-135a-5p
- hsa-miR-135b-3p
- hsa-miR-140-3p
- hsa-miR-145-3p
- hsa-miR-154-3p
- hsa-miR-16-1-3p
- hsa-miR-181a-3p
- hsa-miR-181b-5p
- hsa-miR-181c-3p
- hsa-miR-181d-5p
- hsa-miR-192-3p
- hsa-miR-203a-3p
- hsa-miR-215-5p
- hsa-miR-218-2-3p
- hsa-miR-22-3p
- hsa-miR-223-3p
- hsa-miR-224-3p
- hsa-miR-23a-3p
- hsa-miR-23b-3p
- hsa-miR-23c
- hsa-miR-27a-3p
- hsa-miR-27b-3p
- hsa-miR-300
- hsa-miR-302a-3p
- hsa-miR-3126-3p
- hsa-miR-3130-3p
- hsa-miR-3143
- hsa-miR-3149
- hsa-miR-3162-5p
- hsa-miR-3163
- hsa-miR-3165
- hsa-miR-3173-3p
- hsa-miR-323b-3p
- hsa-miR-335-3p
- hsa-miR-340-3p
- hsa-miR-369-3p
- hsa-miR-374a-3p
- hsa-miR-374b-3p
- hsa-miR-381-3p
- hsa-miR-4262
- hsa-miR-4263
- hsa-miR-4270
- hsa-miR-4272
- hsa-miR-4282
- hsa-miR-4310
- hsa-miR-4316
- hsa-miR-485-3p
- hsa-miR-498-5p
- hsa-miR-500a-3p
- hsa-miR-513a-3p
- hsa-miR-520d-3p
- hsa-miR-522-3p
- hsa-miR-524-3p
- hsa-miR-543
- hsa-miR-548a-3p
- hsa-miR-548a-5p
- hsa-miR-548b-3p
- hsa-miR-548c-3p
- hsa-miR-548d-3p
- hsa-miR-548e-3p
- hsa-miR-548f-3p
- hsa-miR-548h-5p
- hsa-miR-548i
- hsa-miR-548j-5p
- hsa-miR-548k
- hsa-miR-548o-3p
- hsa-miR-548w
- hsa-miR-548x-3p
- hsa-miR-551b-3p
- hsa-miR-559
- hsa-miR-579-3p
- hsa-miR-584-5p
- hsa-miR-586
- hsa-miR-622
- hsa-miR-656-3p
- hsa-miR-664a-3p
- hsa-miR-675-3p
- hsa-miR-767-3p
- hsa-miR-892a
- hsa-miR-96-3p

microRNA set: VCAN
